VOACANGINE
Homo sapiens, Probes & Drugs

Targets (4):
- ACHE (acetylcholinesterase (Yt blood group)): biochemical pActivity 5.36
- TRPA1 (transient receptor potential cation channel subfamily A member 1): cellular pActivity 5.1
- TRPM8 (transient receptor potential cation channel subfamily M member 8): cellular pActivity 5.1
- TRPV1 (transient receptor potential cation channel subfamily V member 1): cellular pActivity 4.57
